Organism: Homo sapiens
Source: Alliance of Genome Resources disease annotations
Evidence codes: IAGP association of genotype and phenotype; IEA electronic annotation

Associated genes (1):
- NDUFAF3 (NADH:ubiquinone oxidoreductase complex assembly factor 3): implicated, IAGP | implicated via orthology, IEA based on NdufAF3 (Dme)

Disease: nuclear type mitochondrial complex I deficiency 18
A nuclear type mitochondrial complex I deficiency that has material basis in homozygous or compound heterozygous mutation in the NDUFAF3 gene on chromosome 2p21.31.
Identifier: DOID:0112070
Synonyms: MC1DN18
Parent terms: is a autosomal recessive disease; is a nuclear type mitochondrial complex I deficiency
